# Ctf1 (cardiotrophin 1)

Organism: Mus musculus
Source: ChIP-Atlas target genes
Method: ChIP-seq peaks within 1 kb of the transcription start site, averaged over public experiments; at most 1,000 genes are listed

Genes ranked by mean peak score (584):
Ndufs8, Atp5f1e, Tmem259, Dedd, Dtx4, Stk11, Oasl1, Hacl2, Usp37, Cnot9, Baz1b, Szt2, Med8, Ubc, Skic2, Nelfe, Cnot2, Nelfcd, Guf1, Pam16, Ado, Phc2, Mbd2, Tbcd, Tti1,
Rprd1b, Hectd2, Mrpl11, Armh3, Hikeshi, Rbks, Babam2, Pspc1, Cox17, Fbln1, Tbc1d22a, Nr2c1, Cenatac, Gmnn, Asmt, Mrpl4, Trmt2a, Ranbp1, Relt, Pold3, Stard6, 4930503L19Rik, Cox8a, Napa, Npat,
Atm, Gm3696, Sdha, Ccdc127, Mrpl16, Vmac, Ndufa11, Mrps28, Tmem198b, Dnajc14, Srp54a, Ndufs1, Eef1b2, Armc8, Daam1, Chchd1, Enpp4, Cln8, Tma7, Ccdc51, C1qa, Zbtb40, Tmem143, Syngr4, Hspe1,
Hspd1, Smarcd2, Zfp827, Lypla1, Srp54c, Srp54b, Pcca, Asxl1, Rsbn1l, Spg7, H2-Q4, Ppm1d, Vps54, Dusp28, Isca1, Csrnp3, Pimreg, Uqcrq, Ap5s1, Trip12, Fbxo36, Hif1an, Golga4, Timm13, Lmo1,
Acp4, Shld1, Vwa8, Gm3558, Dct, Tsen54, Caskin2, Slc35d1, Smim20, Selenoi, Thoc6, Hcfc1r1, Atat1, Zfp513, Sema4g, Rnf5, Pan2, Tyw5, Maip1, Zc3h11a, Zbed6, Atp5mc3, Tpcn1, Drc10, Zswim3,
Acot8, H2-K1, Iffo1, H2-T13, Sf3b3, Fads3, Cog4, Ccdc71, Ankrd39, Phf5a, Aco2, H2-Q8, H2-Q6, Ankrd28, Clk3, Dnajc27, Crebzf, Maml3, Rasl11b, Gm2237, Pes1, Uqcc6, Cygb, Afg2a, Nudt6,
Nek2, Coq7, Wtap, Acbd3, Med23, Prpf40a, Oxa1l, Arl6ip6, Mief1, H2-Q9, H2-Q7, Aurkaip1, Pipox, Miip, Fv1, Zcchc8, Tfap2c, Dnajc11, Tomm70a, Ubxn11, Phactr2, Zpr1, Grpel1, Ralb, Ing2,
Uspl1, Ap1b1, Fkbp5, Exd2, Fam193b, Neurl2, Cyb5r4, Ctsa, Sap18b, Sap18, Ldlrad2, Sp2, Nfia, Rtbdn, Etfa, Cox5b, Ssbp2, Ndufb7, Spag9, Homer3, Casd1, Pea15a, Nrbf2, Scoc, Kif6,
Oxsm, Ttyh3, Zcchc7, Desi2, Alkbh7, Cap1, Ube2f, Fdxr, Osbp, Wdsub1, Aatk, Slc52a2, Hes6, Fbxl6, Col23a1, Zfp689, Synj1, Ino80c, Cluh, Calr, Eps15, Bcr, Cep120, Tmem248, Ncam1,
Prr3, Gnl1, Celf2, Hsd17b8, Ctsz, Apba2, Elavl4, Gns, Haus1, D830030K20Rik, Atp5f1a, Mmgt2, Lrrc75a, Mlc1, Fbxl19, Rps29, Golga5, Phospho2, Cfap210, Zfp106, Fez1, Samtor, Ndufb1, Cpsf2, Mospd3,
Socs5, Pyurf, Hsph1, Zfp932, Ubac2, Ttc16, Ptrh1, Rell2, Hdac3, Atp5mj, Zfp629, Otulin, Parl, Creld1, Nr2f6, Mrps15, Hint2, Fam193a, Gm33933, Sec24c, Wdfy3, Rdh11, Slc3a2, Snrpf, Rbm17,
Rab8a, Asb8, Fabp7, Hadh, Nwd1, Micos10, Nuf2, Arih1, Rab18, Egr1, Lrrc49, Celf3, Adcy3, Abcb8, Edem1, Syt6, Chrna7, Stambpl1, Ctf1, Trir, Iqank1, Sack1h, Arhgef19, Wdr77, Tomm40,
Tef, Kmt5a, Atp5pb, Prdm2, Etfdh, 4930579G24Rik, Zwilch, Tyw3, Tbl2, Rpl4, Cryz, Tlx2, Atg10, Ak4, Hax1, Csrnp1, Dleu7, Slc67a2, Dph5, Ptgr2, Ibtk, Copz1, Tmem204, Tbc1d17, Slc2a4,
Shc1, Rxra, Pprc1, Mlycd, Dip2a, Cks1b, Akt1s1, Rcc1, Pex16, Zfp532, Tmcc3, P4ha1, Scnm1, Prkcq, Lysmd1, Rpl27, Mesd, Lysmd4, Acp6, Zfp775, Zfp442, Tuba1a, Tom1l2, Tesk1, Srp68,
Gypc, Drc3, Cntfr, Ccdc142, Snai1, Mettl23, Uri1, Saxo2, Rab3ip, Pym1, Kptn, Garin5a, Emc10, Efl1, Ccdc107, Trim62, Rab26, Smyd5, Comtd1, Ajuba, Sugct, Popdc3, Mplkip, Gbf1, Zfp799,
Stt3b, Mnmip1, Prdm10, Immt, Ppp1r27, Mcrip1, Erf, Chka, Tmed10, Manea, Zfp438, Ube2g1, Trim16, Sbno2, Ifngr1, Gdf1, Cep135, Sox8, Map2k6, Tfb2m, Spata7, Slc25a20, Rnf208, Rasgrp1, Nudt1,
Nop53, Mrm2, Mnat1, H2-Q10, Dpp9, Cnst, Cdkn1c, Rpl34-ps1, Rpl34, Gadd45a, Sh2b1, Ndufab1, Hmgn1, Ece1, Aldh2, Pank3, Ing5, Hectd1, Chmp4b, Arfgef2, Ncbp3, Chkb, Cabp1, Anxa7, Tmem198,
Got2, Chpf, Arhgap31, Dnajc19, Wdr82, Wdr7, Tmem150c, Pcgf5, Nr2c2, Ndufa2, Mbd3, Lin37, Kcnd3, Ik, Gcc2, Coq3, Abhd10, Rcor2, Prcp, Tmem65, Rfwd3, Tecr, Mxd1, Med16, Kdelr1,
Gosr1, Epha4, C330018D20Rik, 1700010I14Rik, Zfp84, Krtap15-1, Foxk2, Zfr, Tmem129, Tacc3, Pex2, Mtpap, Msi2, Mbd6, Herc1, Arsg, Nectin1, Tmem126b, Ppp6r2, Mfap2, Hook2, Dhx35, Spart, Rnf144a, Dhcr24,
Rmnd1, Psap, Hdac1, Dcph1, Katnal2, Cxxc4, Rnf4, Limch1, Lasp1, Sall4, Zfp207, Tha1, Qdpr, Eri3, Dux, Dot1l, Suv39h1, Spata2, Rnf114, Rcl1, Polrmt, Nubp1, Hmgcs1, Gid8, Dido1,
Churc1, Ankrd55, Wwp1, Lrrc7, Wdfy1, Rpia, Ncoa2, Ggnbp2, Islr2, Zfp937, Ppif, Mthfsd, Eva1b, Suclg1, Qsox2, Pald1, Arhgap15, Usp25, Suox, Scd2, Ppp1r9a, Prelid3b, Pkig, Ilrun, Dennd4b,
Txnrd2, Comt, Atrip, Amer2, Zmym5, Zfp128, Zfat, Vps29, Rad9b, Gm12500, Atg2a, Ampd2, Sec14l5, Dpysl5, Speg, Fam151b, Bcl7b, Acsl1, Unc50, Trmt10c, Tmem218, Pgf, Coa5, Pde8a, Lzts2,
Dnmt3a, Tmem160, Smarca5, Rilp, Tusc2, Lyrm7, Acads, Cep295nl, Ubald1, Phactr4, Exosc4, Zfp672, Ythdc2, Hmgb2, Cetn3, Nol7, Map3k14, Cflar, Bsdc1, Yif1b, Fubp3, Hyal2, Erbb3, Ecsit, Cyth1,
St6gal1, Gadd45g, Tbpl1, Tagln2, Fam241b, Pabir2, Cep85, Cand1, Sost
